MED9 (mediator complex subunit 9)
Homo sapiens, ChIP-Atlas target genes

Method: ChIP-seq peaks within 5 kb of the transcription start site, averaged over public experiments; at most 1,000 genes are listed

Genes ranked by mean peak score (13):
MTRNR2L1, MTRNR2L2, MSH3, DHFR, MTRNR2L8, MTRNR2L9, RGPD2, RGPD1, MAMDC2, DUX4, COL23A1, PLXDC2, FRG2
